Organism: Homo sapiens
Source: Enrichr library Virus-Host PPI P-HIPSTer 2020
Set type: human proteins that interact, or are predicted to interact, with a virus or viral protein
Resource: http://phipster.org/

Genes (43):
SFN, TP53, ICAM1, FASLG, GRB2, CD8A, TTN, EZR, YWHAQ, PFAS, BRCA1, YWHAG, CD4, VARS1, NPM1, SRPK2, HSPA5, YWHAZ, ICAM2, YWHAE, YWHAB, ATM, CSNK2A1, LILRB1, ATP1B1,
B2M, VCAM1, FLNA, STAT3, PLCG1, LILRB2, BAG3, KIR3DS1, ICAM4, DIAPH1, YWHAH, FMNL1, SRC, FN1, ICAM5, ARHGEF4, EP300, STAT1

Gene set: Coxsackievirus A1 VP1
